Organism: Homo sapiens
Source: Gene Ontology annotations
Aspect: biological process
Evidence codes: ISS sequence or structural similarity

Genes annotated directly (2):
- NPY2R (neuropeptide Y receptor Y2): involved in, ISS (part of negative regulation of eating behavior)
- PYY: involved in, ISS

Further genes annotated to more specific terms (191):
AACS, ABAT, ABCA12, ABCC8, ACSL4, ADCY5, ADCY8, ADCYAP1, ADORA1, ADRA2A, ADRA2C, AIMP1, ALDOA, ALOX5, ARRB1, BAD, BAIAP3, BLK, BMAL1, BMP8A, BRSK2, C2CD2L, CACNA2D1, CACNG4, CAMP,
CAPN10, CARTPT, CASR, CCL5, CCN3, CD38, CD74, CDK16, CELA2A, CHD7, CHGA, CLOCK, CPT1A, CRH, CRHBP, CRHR1, CRHR2, DOC2B, DRD2, DYNLL1, ECRG4, EFNA5, EIPR1, ENSA, EPHA5,
FAM3D, FFAR1, FFAR2, FFAR3, FFAR4, FGA, FGB, FGG, FOXA2, FOXO1, G6PC2, GABBR1, GCG, GCK, GHRH, GHRHR, GHRL, GHSR, GIP, GIPR, GLUD1, GNAO1, GNAS, GNAZ, GPER1,
GPLD1, GPRC6A, GRP, HADH, HFE, HLA-DRB1, HNF1A, HNF4A, HTR2C, IFNG, IL10, IL10RA, IL1B, IL6, IL6R, IL6ST, ILDR1, INHBB, INS, IRS1, IRS2, ISL1, ITSN1, JAGN1, JAK2,
KCNA5, KCNB1, KCNJ11, KCNK16, KLF7, LEP, LRRC8A, MCU, MIDN, MLXIPL, MRGPRE, MTNR1B, MYRIP, NADK, NEUROD1, NKX6-1, NLGN2, NMU, NNAT, NOS2, NPFF, NR0B2, NR1D1, NR1H4, OSBP,
OXCT1, PASK, PAX8, PCK2, PDE8B, PDX1, PER2, PICK1, PIM3, PLA2G6, PPARD, PPP3CB, PRKACA, PRKACB, PRKACG, PRKCA, PRKD1, PRKN, PSMD9, RAB8B, RAC1, RAPGEF3, RAPGEF4, RASL10B, RBP4,
REST, RFX3, RFX6, RPH3AL, SCT, SELENOT, SIRT3, SIRT4, SIRT6, SLC16A1, SLC25A22, SLC2A2, SLC30A8, SLC8B1, SLC9B2, SNAP25, SOX4, SRI, SRRM3, SSTR5, STX1A, STX4, STXBP4, SYBU, SYT7,
TARDBP, TCF7L2, TFAP2B, TFR2, TM7SF3, TNF, TNFSF11, TRPA1, TRPM4, TRPM5, TUNAR, UCN, UCN3, UCP2, UQCC2, ZBED6

GO term: regulation of peptide secretion
Any process that modulates the frequency, rate, or extent of peptide secretion.
Identifier: GO:0002791
Parent terms: is a regulation of secretion; is a regulation of peptide transport
Regulates: regulates peptide secretion
Child terms with annotated genes: negative regulation of peptide secretion (37); positive regulation of peptide secretion (111); regulation of peptide hormone secretion (189)
